# PMC4651715 F4

Organism: Homo sapiens
Source: Enrichr library PFOCR Pathways 2023
Set type: genes read from a pathway figure of a published paper
Resource: https://pfocr.wikipathways.org/

Genes (11):
AREG BRAF DEPTOR GSK3B MTOR PDK1 PRR5 PTEN RHEB RICTOR TSC2

Study: PMC4651715
